ZSCAN29 (Homo sapiens): relations recorded in MSigDB transcription factor motif sets

ZSCAN29 has its expression controlled by CEBPG; ELK1; NRF1; REL; RELA; ZNF384.